# oligodendrocyte

Organism: Danio rerio
Source: ZFIN single-gene phenotypes, by affected structure or process
Aspect: zebrafish anatomy

A class of large neuroglial (macroglial) cells in the central nervous system. Form the insulating myelin sheath of axons in the central nervous system.

Genes whose perturbation gives this phenotype (37):
- actr10 (actin related protein 10): (glial cell projection decreased amount) actr10<nl15/nl15> ZDB-PUB-171028-13
- boc (BOC cell adhesion associated, oncogene regulated): (decreased amount) boc<ty54z/+>; boc<co24/+>; vu12Tg/vu12Tg ZDB-PUB-210601-15; (decreased amount) boc<co24/co24>; vu12Tg/vu12Tg ZDB-PUB-210601-15; (decreased amount) boc<co24/co24>; st1001Tg/st1001Tg; vu12Tg/vu12Tg ZDB-PUB-210601-15
- dync1h1 (dynein, cytoplasmic 1, heavy chain 1): (decreased amount) dync1h1<vu76/vu76>; vu12Tg ZDB-PUB-141210-13; (morphology) dync1h1<vu76/vu76>; vu12Tg ZDB-PUB-141210-13; (cell projection decreased amount) dync1h1<vu76/vu76>; vu12Tg ZDB-PUB-141210-13; 4 more
- ednrba (endothelin receptor type Ba): (myelin sheath decreased amount) ednrba<tlf802/tlf802> ZDB-PUB-191030-1
- eif2b3 (eukaryotic translation initiation factor 2B subunit gamma): (myelination disrupted) eif2b3<ck156a/ck156a>; ck1Tg ZDB-PUB-210202-2
- enpp2 (ectonucleotide pyrophosphatase/phosphodiesterase 2): (decreased amount) AB + MO3-enpp2 ZDB-PUB-120724-31
- epha4a (eph receptor A4a): (myelin sheath increased amount) zf2140Tg + MO3-epha4a ZDB-PUB-180120-10
- epha4b (eph receptor A4b): (myelin sheath increased amount) zf2140Tg + MO1-epha4b ZDB-PUB-180120-10
- erbb3b (erb-b2 receptor tyrosine kinase 3b): (myelin sheath decreased amount) erbb3b<st48/st48> ZDB-PUB-221118-4; (myelin sheath decreased amount) erbb3b<st48/st48>; ue101Tg/ue101Tg; ue102Tg/ue102Tg ZDB-PUB-221118-4
- fbxw7 (F-box and WD repeat domain containing 7): (increased amount) fbxw7<vu56/vu56> (AB) ZDB-PUB-120507-7; (increased amount) fbxw7<stl64/stl64> ZDB-PUB-170901-12; (TOR signaling increased occurrence) fbxw7<vu56/vu56>; vu12Tg ZDB-PUB-151106-4; 1 more
- gpr17 (G protein-coupled receptor 17): (increased amount) gpr17<bn1/bn1>; ue1Tg ZDB-PUB-220922-3; (increased amount) gpr17<bn1/bn1>; vu17Tg ZDB-PUB-220922-3; (cell migration process quality) gpr17<bn1/bn1>; ue101Tg; ue102Tg ZDB-PUB-220922-3; 2 more
- hmgcs1 (3-hydroxy-3-methylglutaryl-CoA synthase 1 (soluble)): (mislocalised dorsally) hmgcs1<vu57/vu57>; vu12Tg ZDB-PUB-140513-462; (TOR signaling decreased occurrence) hmgcs1<vu57/vu57>; vu12Tg ZDB-PUB-160725-7; (MAPK cascade decreased occurrence) hmgcs1<vu57/vu57>; vu12Tg ZDB-PUB-160725-7
- kifbp (kinesin family binding protein): (cell death increased occurrence) kifbp<st23/st23>; vu12Tg; vu234Tg ZDB-PUB-161008-3; (cell population proliferation decreased occurrence) kifbp<st23/st23>; vu12Tg; vu234Tg ZDB-PUB-161008-3; (myelin sheath abutting neuron cell body) kifbp<st23/st23>; ue1Tg; ue2Tg ZDB-PUB-180410-1; 4 more
- leo1 (LEO1 component of Paf1/RNA polymerase II complex): (morphology) leo1<knu6/knu6>; vu17Tg; vu19Tg ZDB-PUB-120702-4; (decreased amount) leo1<knu6/knu6>; vu17Tg; vu19Tg ZDB-PUB-120702-4
- lingo1b (leucine rich repeat and Ig domain containing 1b): (cell migration decreased process quality) vu12Tg/+ + MO2-lingo1b (AB) ZDB-PUB-140102-9
- lsm7 (LSM7 homolog, U6 small nuclear RNA and mRNA degradation associated): (apoptotic process increased process quality) vu19Tg + CRISPR1-lsm7 ZDB-PUB-220121-6
- mir124-1 (microRNA 124-1): (cell projection absent) WT + MO1-mir124-1 ZDB-PUB-150711-3; (decreased amount) WT + MO1-mir124-1 ZDB-PUB-150711-3
- myrf (myelin regulatory factor): (myelin sheath decreased amount) myrf<ue70/ue70>; zf3078Tg (TL) ZDB-PUB-210922-24; (myelin sheath decreased length) myrf<ue70/ue70>; zf3078Tg (TL) ZDB-PUB-210922-24; (myelin sheath retracted) myrf<ue70/ue70>; zf3078Tg (TL) ZDB-PUB-210922-24; 1 more
- nrg1 (neuregulin 1): (myelin sheath decreased amount) nrg1<st152/st152> ZDB-PUB-221118-4; (myelin sheath decreased amount) ue101Tg/ue101Tg; ue102Tg/ue102Tg + CRISPR8-nrg1 ZDB-PUB-221118-4; (myelin sheath decreased amount) ue101Tg/ue101Tg; ue102Tg/ue102Tg + CRISPR6-nrg1 ZDB-PUB-221118-4; 1 more
- olig2 (oligodendrocyte lineage transcription factor 2): (decreased amount) vu12Tg + MO4-olig2 ZDB-PUB-090302-28
- pard3ab (par-3 family cell polarity regulator alpha, b): (loose) vu12Tg; vu234Tg + MO6-pard3ab ZDB-PUB-111201-4; (loose) vu12Tg; vu234Tg + MO1-pard3ab ZDB-PUB-111201-4
- pes1 (pescadillo ribosomal biogenesis factor 1): (decreased amount) pes<vu166/vu166> (AB) ZDB-PUB-120306-13; (distributed) pes<vu166/vu166> (AB) ZDB-PUB-120306-13; (axonal growth cone collapsed) pes<vu166/vu166>; vu16Tg ZDB-PUB-120306-13; 5 more
- pgap3 (post-GPI attachment to proteins phospholipase 3): (decreased amount) vu19Tg + MO1-pgap3 ZDB-PUB-200731-13
- ptena (phosphatase and tensin homolog A): (TOR signaling increased occurrence) vu12Tg + MO1-ptena + MO4-tp53 ZDB-PUB-160725-7; (myelin sheath increased length) co18Tg; co19Tg + MO1-ptena + MO4-tp53 ZDB-PUB-160725-7
- rest (RE1-silencing transcription factor): (decreased amount) rest<sbu29/+>; rw0Tg ZDB-PUB-120907-15
- rraga (Ras-related GTP binding A): (glial cell projection decreased amount) rraga<st77/st77>; ue101Tg; ue102Tg (TL) ZDB-PUB-181107-12
- sec63 (SEC63 homolog, protein translocation regulator): (endoplasmic reticulum swollen) sec63<st67/st67> ZDB-PUB-120807-44
- slc12a2l (solute carrier family 12 member 2-like): (myelin sheath abutting neuron axon) slc12a2l<ue58/ue58> ZDB-PUB-210609-4; (myelin sheath abutting neuron axon) slc12a2l<ue58/ue58>; ue2Tg ZDB-PUB-210609-4
- slc16a2 (solute carrier family 16 member 2): (cell projection decreased length) slc16a2<biu4/biu4>; ck1Tg ZDB-PUB-160925-3
- sulf2a (sulfatase 2a): (cell fate specification decreased occurrence) sulf2a<ups9>; vu17Tg; vu19Tg ZDB-PUB-210110-5; (cell fate specification decreased occurrence) vu19Tg + MO1-sulf2a ZDB-PUB-210110-5; (cell fate specification decreased occurrence) vu17Tg; vu19Tg + MO3-sulf2a ZDB-PUB-210110-5; 4 more
- swap70b (switching B cell complex subunit SWAP70b): (decreased amount) vu12Tg + MO2-swap70b ZDB-PUB-110901-28; (decreased amount) vu12Tg + MO3-swap70b ZDB-PUB-110901-28
- tamalin (trafficking regulator and scaffold protein tamalin): (cell population proliferation increased process quality) tamalin<km12/+> (AB) ZDB-PUB-221115-36; (apoptotic process increased process quality) tamalin<km12/+> (AB) ZDB-PUB-221115-36
- tfeb (transcription factor EB): (cell body increased distribution) tfeb<st120/+>; tfeb<st121/+> (TL) ZDB-PUB-181107-12; (cell body mislocalised) tfeb<st120/+>; tfeb<st121/+> (TL) ZDB-PUB-181107-12
- tuba8l3 (tubulin, alpha 8 like 3): (cell projection mislocalised) tuba8l3<j115e1/j115e1>; ba4Tg ZDB-PUB-100811-9; (physical object quality) tuba8l3<j115e1/j115e1> ZDB-PUB-100811-9
- ypel3 (yippee-like 3): (decreased amount) ypel3<b1310/b1310>; vu16Tg; vu234Tg ZDB-PUB-200617-20; (filopodium decreased length) ypel3<b1310/b1310>; vu16Tg; vu234Tg ZDB-PUB-200617-20; (filopodium decreased amount) ypel3<b1310/b1310>; vu16Tg; vu234Tg ZDB-PUB-200617-20
- znf16l (zinc finger protein 16 like): (decreased distribution) znf16l<st78/st78> ZDB-PUB-151016-15; (decreased amount) znf16l<st78/st78> ZDB-PUB-151016-15
- znf488 (zinc finger protein 488): (mislocalised) znf488<co49/co49> ZDB-PUB-200719-15; (increased amount) znf488<co51/+>; znf488<co49/+> ZDB-PUB-200719-15; (increased amount) znf488<co49/co49>; co25Tg ZDB-PUB-200719-15; 4 more

Identifier: ZFA:0009076
Parent terms: is a macroglial cell
